Set: Colonic_cancer_cell
Species: Homo sapiens
Database: Enrichr library Jensen TISSUES
Set type: genes or proteins expressed in a tissue or cell type
Resource: http://tissues.jensenlab.org/

Genes (562):
U2AF1, SLC25A3, TOX4, CCAR2, RCOR3, HELZ2, FUS, DAZAP1, TAF6L, ATAD3A, POLR3D, MPLKIP, JAK1, GPA33, PLEC, DCAF10, KRAS, ELAVL1, RTKN, DSG2, ZNF462, REXO1, KIN, CDC42EP1, STAU1,
HSP90AB1, AHNAK, PDCD6IP, VTA1, AHCY, CTNNA1, KHDRBS1, UBE2V1, MBNL2, YLPM1, SLC25A13, CDX1, LARP4B, RBM33, ILF2, PPP1R13L, PHF3, CHEK2, GSTP1, HSPA9, HSPA1A, NECAP1, SERBP1, SRSF1, FSIP2,
AHDC1, U2AF2, HNRNPUL2, PHC2, ZNF326, SNX3, LGALS8, RIN1, TPD52L1, UPF3B, UBE2M, IFT74, HSPD1, SMG8, FOXK1, RRP9, BRAF, VPS13C, SMAD3, FERMT1, AXL, BIRC6, RPRD2, NUP107, CCDC9B,
RAB21, PTGES, KRT18, RGS12, ARID1A, PATL1, FAM120A, EPB41L1, MCRIP2, TRA2B, PABPC4, NEK4, TSHZ1, AKAP8L, HLTF, ZMYND11, MDM4, MTO1, GTF2IRD1, RAMAC, STARD10, UBXN11, ZDHHC5, DCXR, RPIA,
EPCAM, CNOT11, ARHGAP21, FAM120B, TDRD6, PSPC1, PPME1, SLAIN2, HNRNPAB, CASK, INO80B, DYRK1B, AKAP13, TAB2, ALDOA, NFIC, MTCH1, SNF8, NSD2, RBM27, DDX42, WIPF3, ZNF579, C11orf68, BCAR3,
SSBP3, BCL2L12, PCF11, TPR, CDC42BPB, ZNF451, MSI2, RPS19, NOLC1, YBX3, RAB19, SMARCD2, COL3A1, SETDB1, GADD45G, MRPL4, GATAD2A, HAUS5, LASP1, LAD1, IRF2BP1, DENND11, SNRPA, MACC1, OTUD4,
RUVBL2, CMPK1, RPL29, UBAP2L, E2F4, DDX31, WDR33, CBX8, FSD1, UBAP2, PKM, HNRNPA2B1, EIF3E, SLC39A10, AVL9, SEL1L3, PSMB6, BCL2L2, ORC4, BCLAF1, U2AF1L4, TRIP6, ATL2, RPS18, SF1,
ENC1, COPZ1, HNRNPUL1, RGS3, CWC27, NPM3, GNB3, CREBBP, NEBL, ASS1, ATXN2L, RPS29, HCFC1, SMARCE1, VTI1B, SNRPN, GATA2, DCAF8, NOP56, RBM42, RBM10, WARS1, CHD7, PHB2, CCT4,
ESRP1, MGA, USH1C, GADD45A, ANXA3, NUFIP2, CALM1, CHORDC1, SNRPB, HNRNPA1, UBE2V2, DDX17, GADD45B, DNAAF5, KHSRP, G3BP2, BAD, FERMT2, CDC25C, TPI1, DIDO1, HNRNPD, SART3, WDR13, SAP130,
YWHAG, EWSR1, PABPN1, HDAC5, PSMF1, EIF4G2, SNRPA1, TATDN2, PAIP1, TP53I11, WBP11, DOCK7, HNRNPH3, CNOT12, HNRNPU, TSPAN8, CKB, OCLN, ALDH1L1, MAPK15, AKT1S1, TFG, MED27, MAST2, RBM7,
R3HDM1, TOMM70, LITAF, ATAT1, NUCLEOLIN, SRXN1, IRS2, DDX3X, UBOX5, HNRNPH2, KRT8, CBX2, WDR77, MCM2, GOSR1, GTF3C2, PYCR1, CMSS1, HNRNPDL, SRRM1, SLC25A5, SAMM50, CALM3, DNAJC17, ZMIZ2,
ATP7A, HSPA4, EPRS1, CIC, BPTF, G3BP1, PUM1, TNFRSF10A, ARK2N, MYH14, MINK1, PTPN23, FBRS, UPF1, KIF1C, CUL3, NAPEPLD, P4HB, H3-3B, PARP1, AK2, SCAF11, CSTF2, TAGLN, REG4,
DYNC1LI2, GLS, ALDH9A1, BAG4, NCOR2, SLC35A3, CDX2, ST3GAL4, WASL, SAFB2, CNDP2, DHX9, BCL2L1, MAP4, SPEN, PDE5A, DENND6A, PAK4, CTBP2, PDAP1, MIS18BP1, NCOA2, EID2, FAM110B, RELB,
CXCL17, HNRNPM, GPRC5A, STUB1, PLEKHH3, CAP1, TMC6, SIRT7, SUZ12, BTF3, GTF2I, TAF15, HNRNPH1, ODAD2, RTEL1, NKX6-1, ING5, SND1, EIF4H, ALYREF, RMC1, COPA, HSPA5, ELP3, TAGLN2,
HNRNPF, PDGFRA, TAF4, EEF1A1, EI24, PPP1CA, MDC1, SPRED1, SVIL, SAFB, TET2, ARHGEF5, HNRNPA0, TRIM47, PLEKHM1, CCT7, OSBPL10, SYMPK, FOXK2, CYB5B, SLC4A2, ZNF511, CCKBR, TSEN54, CAPRIN1,
SF3B2, CCDC9, NFU1, ABCC3, PRRC2A, IL37, RPL5, LMNB1, HELZ, ZYX, SON, SRRM2, RBM3, TPM3, ZNF468, FOXM1, HMOX2, BCL2L2-PABPN1, FKBP2, TXLNG, PTBP1, CALR, XRN2, TRIM33, ZNF574,
HSPA8, NCOA6, PRPS1, ALKBH5, PEX6, EDF1, RBP1, POLR2B, LRRC66, RAB23, WDR74, MAP2K4, CLCN3, AKAP8, TP53I3, YWHAB, SCAF8, RBM47, ELF2, TNIP1, KRT19, CFLAR, RAB22A, LARP1, UBE2K,
NRGN, KMT2D, HSPB1, SBF1, IQGAP1, EEF1A2, SRRT, BTBD1, H3-3A, PRMT2, PKP3, ATP5F1A, ISX, CUL1, API5, PDLIM7, HNRNPK, PPP1CC, MED12, FGFR3, MTDH, GADD45GIP1, RANBP2, NOL11, MTMR14,
GPS2, RNF43, QDPR, CASKIN1, KRT7, DTX2, VPS37B, HSPH1, PRRC2C, CDC42EP4, KIF5B, SAMD4B, CNN3, PPP1R10, KANK2, EEF1D, TARDBP, KCNAB2, STMN1, NCBP2, CACYBP, DUSP18, CHD1L, RPRD1A, RASSF1,
PDIA3, KNOP1, NUP133, GUCY2C, POLD1, CLNS1A, PABPC1, PLEKHG3, KRT13, PRPF8, CNBP, REXO2, TCERG1, EPOP, BYSL, ADGRG1, POLR3B, ATXN2, IFT38, PRDX2, SFPQ, ATP8B1, RPL9, RNASEL, SMU1,
VIRMA, GPBP1, LARP4, ENTR1, PYCR2, PPM1G, CALM2, HABP4, LRPPRC, PARP4, CNOT4, CFDP1, SDCCAG8, PRPF40A, LGALS4, PKP2, EIF4G1, NCOA3, MAP2K2, ARID1B, HNRNPA3, EIF3K, QKI, XTBD1, FUBP1,
ADAR, CTSZ, POLDIP3, GALNT10, RXRB, SH3PXD2B, RPL24, NPM1, LPAR2, ALB, E2F5, PTK7, NOXA1, ZNF638, AVEN, THRAP3, TNRC6C, PRRC2B, WSB2, SLTM, PPP6R3, SSR2, FURIN, SLC25A6, ENO1,
NONO, MIDEAS, RBFOX2, TAF6, ETFB, SH2B1, RFX5, NUDT21, KCTD5, ZBTB10, NOTCH3, NEMF
